Organism: Rattus norvegicus
Source: Rat Genome Database disease ontology annotations
Evidence codes: ISO sequence orthology; ISS sequence or structural similarity

Genes annotated directly (1):
- Tprn (taperin): ISO from CTD; ISO from OMIM; ISO from ClinVar PMID:20170898; 1 more

Disease: autosomal recessive nonsyndromic deafness 79
An autosomal recessive nonsyndromic deafness that is characterized by prelingual onset with severe to profound, stable hearing loss and has material basis in mutation in the TPRN gene on chromosome 9q34.
Identifier: DOID:0110526
Synonyms: autosomal recessive deafness 79; autosomal recessive nonsyndromic hearing loss 79; DFNB79; TPRN-related condition
Parent terms: is a autosomal recessive nonsyndromic deafness
